# peptidyl-dipeptidase inhibitor activity

Organism: Gallus gallus
Source: Gene Ontology annotations
Aspect: molecular function
Evidence codes: IEA electronic annotation

Binds to and stops, prevents or reduces the activity of a peptidyl-dipeptidase. Peptidyl-dipeptidase activity catalyzes the release of C-terminal dipeptides from a polypeptide chain.

Genes annotated directly (1):
- GPC3 (glypican 3): enables, IEA

Identifier: GO:0060422
Parent terms: is a peptidase inhibitor activity
